Phenotype: RNA absent from cell during nitrogen starvation
Species: Schizosaccharomyces pombe
Database: PomBase single-locus phenotype annotations
Description: A cell phenotype in which the amount of RNA measured in a cell is too low to detect when the cell is subject to nitrogen starvation. Total RNA or a specific RNA may be affected.
Identifier: FYPO:0001996
Synonyms: RNA absent from cell during nitrogen depletion; RNA absent from cell during nitrogen deprivation; transcripts absent from cell during nitrogen starvation; undetectable cellular RNA level during nitrogen starvation
Parent terms: is a decreased RNA level during nitrogen starvation; is a RNA absent from cell

Genes whose perturbation gives this phenotype (19):
- byr1 (MAP kinase kinase Byr1): byr1delta (deletion, transcript expression level) PMID:11554925; byr1delta (deletion, transcript expression level) PMID:7791776
- byr2 (MAP kinase kinase kinase Byr2): ste8-mutant (unknown, Not assayed or wild type, transcript expression level) PMID:1435723; byr2delta (deletion, transcript expression level) PMID:7791776
- cgs2 (dual-specifity cAMP/cGMP phosphodiesterase Cgs2): cgs2-1 (unknown, Not assayed or wild type, cell growth assay) PMID:1657594
- gpa2 (heterotrimeric G protein alpha-2 subunit Gpa2): gpa2delta (deletion, transcript expression level) PMID:8168486
- map1 (DNA-binding transcription factor, MADS-box Map1): map1-A83 (unknown, Not assayed or wild type, transcript expression level) PMID:9003326; map1-mutant (unknown, Not assayed or wild type, transcript expression level) PMID:2792737; map1delta (deletion, transcript expression level) PMID:8668157
- mat1-Mc (M-specific transcription factor Mc): mat1-Mcdelta (deletion, transcript expression level) PMID:8196631
- mat2-Pc (silenced P-specific polypeptide Pc): mat2-Pc- (unknown, Not assayed or wild type, transcript expression level) PMID:9003326
- mat2-Pi (silenced P-specific polypeptide Pi): mei1-B102 (unknown, Not assayed or wild type, transcript expression level) PMID:3034608
- mei4 (DNA-binding forkhead transcription factor, meiotic Mei4): mei4delta (deletion, transcript expression level) PMID:9528784
- pac2 (cAMP-independent regulatory protein Pac2): pac2+ (wild_type, Overexpression, transcript expression level) PMID:8536311
- pat1 (serine/threonine protein kinase Ran1/Pat1): pat1+ (wild_type, Overexpression, cell growth assay) PMID:1657594
- prr1 (stress-responsive DNA-binding transcription factor Prr1): prr1::ura4 (disruption, Null, transcript expression level) PMID:12723602
- ras1 (GTPase Ras1): ras1delta (deletion, transcript expression level) PMID:7923372; ras1delta (deletion, transcript expression level) PMID:8196631
- rhb1 (Rheb GTPase Rhb1): rhb1-V17A (amino_acid_mutation, Not assayed or wild type, transcript expression level) PMID:19620394
- sme2 (ncRNA): sme2-5' (partial_nucleotide_deletion, Not assayed or wild type, transcript expression level) PMID:24920274; sme2-DSRless (nucleotide_mutation, Not assayed or wild type, transcript expression level) PMID:24920274
- ste11 (DNA-binding transcription factor Ste11): ste11delta (deletion, transcript expression level) PMID:10835379; ste11-mutant (unknown, Not assayed or wild type, transcript expression level) PMID:7791776; ste11- (unknown, Not assayed or wild type, transcript expression level) PMID:8196631; 1 more
- sty1 (mitogen-activated protein kinase Sty1): sty1delta (deletion, transcript expression level) PMID:8557102
- tsc2 (Rheb GAP, tuberin Tsc2): tsc2delta (deletion, transcript expression level) PMID:19620394
- wis1 (mitogen-activated protein kinase kinase Wis1): wis1delta (deletion, transcript expression level) PMID:9671458
